gga-miR-1763b-3p
Gallus gallus, miRDB v6.0

Method: targets predicted by MirTarget, scored from 50 to 100; a score above 80 is most likely real

Predicted targets, score 80 to 90 (1):
DVL2

Transcript models since retired from RefSeq, score 80 or more (4):
XM_004943394, XM_015278874, XM_015291565, XM_015291567
